Organism: Homo sapiens
Source: ChEA3 tissue library, brain
Content: genes co-expressed with the factor in samples of this tissue

Co-expressed genes (300):
RP11-359I18.1, RP11-295P22.4, FABP12, RP11-641C17.3, EIF2A, RP11-748L13.7, RP5-1033K19.2, PPDPFL, PTPRZ1, GGTLC5P, ASS1P11, AP1AR, RP11-184B22.2, SUB1, NEK1, GPBP1, RP11-350D23.4, POU5F1B, SEPTIN7, OSBPL9P2, VDAC2P2, CCDC88A, FAM171B, SNX14, SLC1A3,
RANBP2, AC128677.3, PTP4A1P6, ASTN2, REV3L, GEMIN8P3, LCE1B, MORF4L2P1, CST9, OR52M1, ANKAR, LDHAL6CP, CTD-2230M5.3, OR5AN1, SRGAP2C, CHD9, CTD-2022H16.1, UBR5, BAZ2B, HNMT, IBTK, ZNF292, NLGN1, JMJD1C, WFDC11,
DIP2B, PPP1R9A, HTN1, TENT2, ZNF527, ACOX1, CALHM4, BP-2168N6.1, ABI1, C3orf70, UBA6, RP11-263K4.1, SOX6, LYPLA2P3, NCAPGP2, RPAP2, ASB14, ARHGAP5, ATOSA, AC024060.1, PCM1, PIK3CA, FAM111A, ZNF271P, SFT2D2,
ABCC9, EIF2AK2, CACNB2, INSR, PUS7L, SNRPGP10, ZNF638, FBXO11, IFT81, DST, CALM2, RP11-315O8.1, APC, AC006960.5, RP11-369G6.2, CAMK2D, SNTG1, CLPS, ASB3, REXO1L1P, RP11-484L7.2, ZFYVE16, SAMD13, TCF12, POLR2B,
ZNF708, FRK, DYNC2H1, TTC3, NEMF, SLC35F1, RNF180, RP11-153M7.3, PPIP5K2, IL1RAPL1, MIPOL1, PAIP1, TPT1P14, CMTM1, NDUFB1P2, ETV1, NFIA, ZNF518B, ZMAT1, SOS2, CDC42BPA, CCND2, PIKFYVE, KRR1, IGSF11,
NDUFB8P1, ANKRD10, SEL1L, LRRC3B, ANKIB1, ZBTB20, ZNF471, ROBO2, CTD-2554C21.2, RP11-210N13.1, CEP350, PHLPP1, UNC5D, ZNF518A, GLCCI1, GAD1, AHCTF1, SF3B1, CFAP69, CYSLTR1, KPNA5, RAP1BP3, SOD2, MAB21L3, HOPX,
TMEM33, RBPJ, SLC39A9, ARHGAP15, KRTAP4-5, CERT1, NCOA1, RGS6, RP11-712B9.5, FAM241A, KCNH7, RP11-15D14.1, ITGB8, GUSBP1, RP11-275I14.2, GPR137B, SNX13, EIF4E, ZNF37A, CNTN4, FSIP2, ZNF91, MARK1, CLK1, LPAR6,
KIFAP3, PTPN12, DCHS2, ARID4A, MAP3K1, EYS, MTSS1, GDPD1, EHBP1, HELB, VPS13C, TAS2R43, VCPIP1, ADH4, SULT1B1, OPHN1, CAPN7, FIG4, RP11-723O4.3, ACTR6, MTERF1, SHC4, HTN3, MAP3K2, TASOR,
SPDYE16, SLC25A36, CEP170, HMGB1, ADAMTS3, AP002962.1, HTRA4, SEL1L3, TMEM212, FGD4, THUMPD1, TAOK1, LRRTM4, SREK1, ADGRB3, HAT1, GDAP2, MORC4, RP11-673D15.8, TMEM50B, SALL3, VPS13B, TRIM13, MED13, MYO9A,
KIF21A, PJA2, PGAP1, BIRC6, FAM47E-STBD1, RP11-572P18.1, C6orf62, PPP1R12A, PARP15, GPR155, MED12L, UBR1, TRAPPC3L, KMT2C, TNIK, TCF4, ANKRD12, BRD10, BLOC1S6, HNRNPMP1, TMEM182, PNPLA8, ATP10B, MTM1, TPTE2P2,
ZNF83, N4BP2L2, AKR1B15, SDCBP, ETV5, SPATA6L, RIF1, PEAK1, CARMIL1, ST6GALNAC5, ANKRD36BP2, PIAS2, RHEBP3, CFAP54, ARAP2, XPO1, ANKDD1A, SCRG1, VPS45, CPEB4, TRIM23, WDPCP, AC005477.1, CSNK1A1, NRIP1,
ADGRE1, YRDCP1, OR4A14P, XRN1, EPPIN, BICD1, DPYSL2, ABCD3, DTWD1, ARID1B, ZSCAN30, PHIP, FBXL4, CREBRF, GOLGB1, CAPS2, TXNL1P1, MIR9-1HG, RB1CC1, CAPZA2, SLC44A5, HEATR5A, AL023806.1, ANKRD36C, TRIP11

Transcription factor: ZNF181 (zinc finger protein 181)
